GO term: Golgi cisterna membrane
Species: Arabidopsis thaliana
Database: Gene Ontology annotations
Description: The lipid bilayer surrounding any of the thin, flattened compartments that form the central portion of the Golgi complex.
Identifier: GO:0032580
Synonyms: Golgi apparatus cisterna membrane; Golgi stack membrane
Parent terms: is a organelle membrane; part of Golgi cisterna
Child terms with annotated genes: Golgi trans cisterna membrane (1)
Aspect: cellular component
Evidence codes: IBA biological aspect of ancestor; IEA electronic annotation

Genes annotated directly (1):
- AT3G07950 (rhomboid protein-like protein): is active in, IBA

Genes annotated directly: located in, IEA (39):
AT4G20460, FUT9, FUT11, MUR3, AT1G26690, FUT6, AT3G62560, FUT3, UXS1, MEE25, FUT8, SARA1A, AUD1, NHX5, GAE2, GAE5, GAE4, SAR2, NHX6, FUT13, AT1G14010, AT3G22845, AT2G03290, GAE6, AT3G29070,
FUT5, FT1, FUT7, SAR1B, FUT12, FUT4, AT1G69460, DUR, MUR4, GAE3, p24beta2, GAE1, FUT2, UXS4

Further genes annotated to more specific terms (1):
AT5G36290
